# Gilles de la Tourette syndrome

Organism: Xenopus laevis
Source: Alliance of Genome Resources disease annotations
Evidence codes: IEA electronic annotation

A tic disorder that is characterized by multiple physical (motor) tics and at least one vocal (phonic) tic present for more than a year.

Associated genes (11):
- baiap2.L (BAI1-associated protein 2 L homeolog): implicated via orthology, IEA based on BAIAP2 (Hsa)
- baiap2.S (BAI1-associated protein 2 S homeolog): implicated via orthology, IEA based on BAIAP2 (Hsa)
- drd4.L (dopamine receptor D4 L homeolog): implicated via orthology, IEA based on DRD4 (Hsa)
- drd4.S (dopamine receptor D4 S homeolog): implicated via orthology, IEA based on DRD4 (Hsa)
- hcn4.L (hyperpolarization activated cyclic nucleotide gated potassium channel 4 L homeolog): implicated via orthology, IEA based on HCN4 (Hsa)
- hcn4.S (hyperpolarization activated cyclic nucleotide gated potassium channel 4 S homeolog): implicated via orthology, IEA based on HCN4 (Hsa)
- hdc.L (histidine decarboxylase L homeolog): implicated via orthology, IEA based on HDC (Hsa)
- hdc.S (histidine decarboxylase S homeolog): implicated via orthology, IEA based on HDC (Hsa)
- slitrk1.L (SLIT and NTRK like family member 1 L homeolog): implicated via orthology, IEA based on SLITRK1 (Hsa)
- slitrk1.S (SLIT and NTRK like family member 1 S homeolog): implicated via orthology, IEA based on SLITRK1 (Hsa)
- tdo2.L (tryptophan 2,3-dioxygenase L homeolog): implicated via orthology, IEA based on TDO2 (Hsa)

Identifier: DOID:11119
Synonyms: chronic motor and vocal tic disorder; combined multiple motor and vocal tic disorder; Gilles de la Tourette's disease; Gilles De La Tourette's Syndrome; GTS; Guinon's disease
Parent terms: is a syndrome; is a tic disorder; is a basal ganglia disease; is a Nervous System Heredodegenerative Disorders
